AKT1 (AKT serine/threonine kinase 1)
Homo sapiens, KEA3, The Kinase Library library

Content: substrates predicted from peptide-array kinase motifs

Predicted substrates (877):
ABCB1, ABLIM1, ABLIM3, ACAP1, ACTL8, ADCY5, ADD1, ADD2, ADD3, ADGRG7, ADRA1D, ADRB1, ADRB2, AEBP2, AGAP2, AKAP12, AKAP13, AKAP17A, AKAP5, AKAP9, AKNA, ALKBH5, ALOX5, ALPK3, ALS2,
ALYREF, AMPH, ANK3, ANKRD2, ANKRD33B, ANKRD34A, ANKRD34B, ANKS1A, APBB2, APOBEC3B, APTX, AQP2, ARHGAP11A, ARHGAP17, ARHGAP21, ARHGAP23, ARHGAP35, ARHGAP39, ARHGAP45, ARHGAP9, ARHGEF11, ARHGEF12, ARHGEF17, ARHGEF2, ARHGEF26,
ARHGEF5, ARHGEF7, ARID3A, ARID4A, ARID5B, ARL6IP6, ASH1L, ASPHD1, ATAD2, ATF1, ATF7, ATF7-NPFF, ATG16L2, ATL2, ATOSB, ATP1A1, ATR, ATRX, AURKA, AURKB, AURKC, BAG6, BAHD1, BAIAP2L2, BCL2L11,
BCORL1, BEGAIN, BEST1, BICDL2, BIVM, BLVRA, BMI1, BMP2K, BNC1, BOD1L1, BORCS6, BRAF, BRCA1, BRD1, BRPF1, BRWD3, BTK, CAAP1, CABLES1, CACNA1C, CACNA1H, CAD, CAMK2A, CAMKK1, CAMKK2,
CAPN1, CAPN2, CARD11, CARMIL2, CASKIN1, CASKIN2, CASP9, CBARP, CCDC120, CCDC80, CCDC86, CCDC88A, CCDC88B, CCDC88C, CCM2L, CCNY, CCNYL1, CCPG1, CD163L1, CD74, CDC25A, CDC25B, CDC27, CDC42BPA, CDCA2,
CDCA7, CDCA8, CDK11A, CDK11B, CDK12, CDK13, CDK14, CDK17, CDK18, CDK9, CDKN1A, CDKN1B, CDR2L, CENPA, CEP128, CEP170, CEP170B, CEP41, CFTR, CGNL1, CHD1, CHD2, CHERP, CHKB, CHN2,
CHORDC1, CLASP1, CLDN23, CLK2, CLK3, CLK4, CMYA5, CNOT12, COIL, COMMD3-BMI1, CRACD, CRACDL, CRACR2B, CREB1, CREBBP, CREBZF, CRTC1, CRYBG1, CRYBG3, CTBP1, CTDSPL2, CTNNB1, CTR9, CUX1, CWC22,
CYTH2, DAAM2, DAPK3, DCAF10, DCLRE1C, DDA1, DDX17, DDX20, DEF6, DENND1A, DENND4A, DENND5B, DENND6A, DEPDC5, DEPTOR, DGAT1, DGKZ, DGUOK, DIDO1, DLC1, DLG1, DLG4, DMAP1, DMXL1, DMXL2,
DOCK2, DOCK7, DOCK8, DONSON, DOT1L, DR1, DRD4, DSN1, DSP, DTL, DUOX1, DUSP11, DUSP7, DUSP9, DVL2, EDC3, EFS, EGFR, EHBP1L1, EI24, EIF4G1, EML3, EMSY, EOMES, EP300,
EP400, EPB41L4B, EPRS1, EPS8L1, ERBB2, ESR1, ESR2, ETV1, ETV5, EVI5, EYA1, FAM171A2, FAM47A, FAM53C, FBXO41, FBXO42, FBXW7, FERMT3, FHIP1B, FHOD1, FHOD3, FKBP15, FLNA, FLNB, FOSL2,
FOXG1, FOXO1, FOXP1, FOXP4, FRMD4B, FRMPD3, FRY, FTSJ3, FXYD1, GAB3, GABRB1, GABRB3, GANAB, GAS2L1, GAS7, GATA1, GATA2, GATA3, GATA4, GEM, GFAP, GIT2, GLI1, GLI2, GLI3,
GOLGA3, GON4L, GP1BA, GPATCH2, GPATCH8, GPR15, GPR161, GPR174, GRID2IP, GRIN1, GRK7, GRM7, GRN, GRWD1, GTF3C1, GTSE1, H2BC3, HBP1, HCFC2, HCN4, HEATR3, HELLS, HERC1, HEXD, HEXIM1,
HIRA, HIVEP1, HLA-A, HLCS, HMBOX1, HNRNPU, HPS5, HRH1, HSD17B11, HSP90AB1, HSPG2, HTT, HUWE1, IER2, IFI16, IL1A, IL2RA, ILDR1, ILF3, IMMT, INAVA, INCENP, INF2, INTS13, INTS3,
IQGAP2, IRAG1, IRAG2, IRF2BP2, IRS1, IRS2, IRS4, ITPKB, ITPR1, IWS1, JADE2, JMJD6, JPH1, KANK1, KANK2, KAT5, KCNAB1, KCNAB2, KCNH2, KCNJ1, KCNJ13, KCNJ16, KCNK2, KCNK3, KCNK5,
KCNK9, KCNMB4, KCNN2, KCNQ2, KCTD15, KCTD8, KDM1A, KDM3B, KDM5A, KIAA1217, KIAA1671, KIF13B, KIF1C, KIF23, KIF27, KIF2A, KIF2C, KIF4A, KIF7, KIFAP3, KLC2, KLC3, KLF2, KLF4, KLHL3,
KMT2A, KMT2B, KNL1, KRTCAP3, KSR2, LAG3, LARP1, LARP4B, LATS2, LDB1, LDB3, LEMD2, LIMCH1, LIMK1, LIMK2, LIN9, LIPE, LLGL2, LMO7, LRCH4, LRRFIP1, LRRFIP2, LTF, LURAP1, LYAR,
LYL1, LYST, MAGI3, MAP2, MAP3K11, MAP3K2, MAP3K7, MAP4K1, MAP4K2, MAP4K3, MAP4K4, MAP7D1, MAPKAP1, MARCKS, MARCKSL1, MARK3, MARK4, MAST2, MAST4, MATR3, MCOLN1, MCOLN2, MCTP2, MED14, MELK,
MEPCE, MEX3C, MICAL3, MICALL1, MIDEAS, MIIP, MINK1, MKI67, MLLT3, MLPH, MLXIPL, MN1, MORC3, MPIG6B, MPRIP, MSANTD4, MTCL1, MTF2, MTMR10, MTMR14, MTSS1, MTUS1, MVD, MYBPC3, MYD88,
MYH15, MYO10, MYO1C, MYO1E, MYO1F, MYO3A, MYO9B, MYOF, NAA38, NADK, NAV1, NCAPH, NCBP1, NCF1, NCOR1, NCOR2, NEDD4, NELFA, NEO1, NES, NET1, NFATC1, NFATC2, NFATC4, NGEF,
NHERF1, NHS, NHSL3, NLGN2, NLGN4X, NOLC1, NOP2, NOP56, NOXA1, NRDC, NSD1, NSD2, NUDT9, NUFIP2, NUMA1, NUMB, NUP133, OBSCN, ORAI1, ORC1, OSBPL10, OSBPL3, OSBPL5, OTOP3, OXR1,
P2RY2, P3H3, P4HA1, PABIR1, PABIR2, PAK3, PAK4, PAK6, PANK2, PARD3, PARP10, PARP8, PBRM1, PCF11, PCGF2, PCM1, PDCD4, PDE1C, PDE3A, PDE3B, PDE4A, PDE4B, PDE4C, PDE4D, PDE4DIP,
PDE7A, PDE8A, PDLIM5, PELI1, PFAS, PFKFB2, PFKFB3, PFKP, PHACTR2, PHACTR4, PHC2, PHC3, PHETA1, PHF14, PHF3, PHF8, PHLDB1, PHLPP2, PIANP, PIGB, PIK3R5, PIMREG, PIN1, PIP5K1B, PIP5K1C,
PITPNB, PITPNM1, PITPNM2, PKD2, PKP3, PLCG2, PLCL1, PLCL2, PLD1, PLEC, PLEKHA3, PLEKHA5, PLEKHA6, PLEKHG2, PLEKHN1, PLIN5, PLK1, PLPP6, PLPP7, PLXDC2, PLXNB1, PML, POLR1E, POLR3C, POLR3D,
POM121, POM121C, POU2F1, POU2F3, POU5F1, PPARGC1A, PPDPF, PPFIA3, PPHLN1, PPIP5K2, PPM1H, PPP1R10, PPP1R11, PPP1R12A, PPP1R12B, PPP1R12C, PPP1R13L, PPP1R16B, PPP1R1A, PPP1R1B, PPP1R1C, PPP1R3G, PPP1R8, PPP2R5D, PPP6R3,
PRDM1, PRDX5, PREX1, PRICKLE3, PRKAB1, PRKAG2, PRKD1, PRKD2, PRKD3, PRKDC, PRM2, PROSER2, PRP4K, PRPF38B, PRR36, PRRC2C, PRRT3, PSEN1, PTPN12, PTPN14, PTPN22, PTPN5, PUM1, PWWP2B, PXN,
PYGB, PYGL, PYGM, PYGO2, QARS1, RAB11FIP1, RAB11FIP5, RACGAP1, RALA, RALGAPA1, RAP1B, RAP1GAP2, RAPGEF1, RAPGEF2, RAPGEF6, RARA, RARG, RASAL2, RASAL3, RASD2, RASGRF1, RASGRF2, RASGRP2, RASGRP3, RASSF1,
RASSF4, RBM15, RBM15B, RBM17, RBM34, RBM5, RBM8A, RBSN, RECQL4, REM2, REV3L, RFX5, RGCC, RGS18, RHBDF1, RHBDF2, RICTOR, RIF1, RIN2, RIPK1, RIPOR2, RND3, RNF111, RNF157, RNF19A,
RNF217, RNF223, RPL15, RPL28, RPL34, RPS6, RPS6KB2, RPTOR, RRAD, RREB1, RSBN1, RSF1, RTN4, RUBCN, RUNDC3A, RYR2, S1PR1, SACK1E, SACK1G, SACK1H, SALL3, SAPCD2, SBSPON, SCAF1, SCAF4,
SCAP, SCARF1, SCN7A, SEC23A, SECISBP2L, SELENON, SEPTIN1, SETD1A, SETD2, SETD5, SF1, SGO2, SGPP1, SH2D3A, SH3PXD2A, SH3RF1, SH3RF3, SHC1, SHKBP1, SIAH1, SIK2, SIK3, SKI, SKP2, SLA,
SLA2, SLAIN2, SLC14A2, SLC18B1, SLC1A3, SLC39A7, SLC41A3, SLC43A2, SLC4A2, SLC4A4, SLC66A2, SLC6A15, SLC8B1, SLC9A1, SLC9A3, SLF2, SLK, SLX9, SMARCAD1, SMARCB1, SMARCC1, SNIP1, SON, SORBS2, SOX9,
SP100, SPATS2L, SPECC1L, SPEG, SPIRE1, SPN, SQSTM1, SRBD1, SRF, SRRM1, SRRM2, SRSF10, SRSF12, SRSF2, SSH3, SSTR5, STAR, STARD13, STARD8, STIM1, STK11, STK11IP, STK24, SUCO, SUGP2,
SUN1, SUN2, SUPT16H, SUPT6H, SVIL, SYMPK, SYNE2, SYNE4, SYT6, SYTL1, TACSTD2, TAF15, TBC1D1, TBC1D30, TBC1D4, TCF20, TCOF1, TENT2, TERF2IP, TESK2, TFE3, TFEB, TGFB1I1, THEMIS2, THOC5,
THSD1, TJP2, TJP3, TKFC, TMEM131, TMEM177, TMEM217, TNFRSF11A, TNFRSF1A, TNIK, TNNI3, TNS1, TOR4A, TP53BP1, TP53RK, TPR, TRA2A, TRA2B, TRIM17, TRIM29, TRIM32, TRIM56, TRPC1, TRPC6, TRPM8,
TRPS1, TRPV1, TTC39B, TTN, TUSC2, TUT7, TWIST1, UBE2O, UBR5, UCKL1, UHRF1, URI1, USP13, USP35, VANGL1, VASP, VEPH1, WDR13, WDR4, WDR62, WDR81, WIPF2, WNK1, WNK4, WRNIP1,
XRN2, YJU2B, YWHAB, YWHAG, YWHAZ, ZBTB44, ZC3H11A, ZC3H11B, ZC3H13, ZC3HAV1, ZCCHC17, ZFC3H1, ZFP36L1, ZFP91, ZFR, ZMYM4, ZNF212, ZNF318, ZNF337, ZNF512B, ZNF518A, ZNF561, ZNF562, ZNF609, ZNF687,
ZNF839, ZZEF1
